Kabuki syndrome
Danio rerio, Alliance of Genome Resources disease annotations

A syndrome characterized by multiple congenital anomalies and mental retardation. Other characteristics include a peculiar facial gestalt, short stature, skeletal and visceral abnormalities, cardiac anomalies, and immunological defects.

Identifier: DOID:0060473
Synonyms: Kabuki make up syndrome; Kabuki makeup syndrome; KMS; Niikawa-Kuroki syndrome
Parent terms: is a syndrome; is a vestibular disease; is a hematopoietic system disease; is a Multiple Abnormalities
Evidence codes: IEA electronic annotation; TAS traceable author statement

Associated genes (3):
- kdm6a (lysine demethylase 6A): implicated, TAS PMID:30018450 | implicated via orthology, IEA based on KDM6A (Hsa)
- kdm6al (lysine (K)-specific demethylase 6A, like): implicated via orthology, IEA based on KDM6A (Hsa), Kdm6a (Mmu)
- kmt2d (lysine methyltransferase 2D): implicated, TAS (rdu1001) PMID:30018450; TAS PMID:30018450; TAS (zy59) PMID:31479440 | implicated via orthology, IEA based on KMT2D (Hsa), Kmt2d (Mmu)
